Organism: Homo sapiens
Source: Harmonizome dataset CTD Gene-Chemical Interactions
Set type: chemical
Association: gene-chemical associations by manual literature curation
Measurement: association by literature curation

Genes (37):
ATF3 BCL2 BDNF CASP3 CASP9 CAV1 CCNB1 CDH1 CDK1 CLDN2 CLDN3 CLDN4 CLDN5 CREB1 CTNNB1 CYP1A1 CYP1A2 CYP2A6 CYP2E1 GDF15 GRB2 JUN MAP2K7 MAP3K3 MAPK1
MAPK3 MAPK8 MMP2 MMP7 MMP9 NOS2 NOS3 NQO1 PTGS2 SNAI1 TP53 UGT1A1

Set: diallyl disulfide
An organic disulfide where the organic group specified is allyl. It has been isolated from garlic and other species of the genus Allium. (Chemical Entities of Biological Interest Ontology, CHEBI_4488)
Link: http://ctdbase.org/detail.go?type=chem&acc=C028009
